Transcription factor: VAX1 (ventral anterior homeobox 1)
Species: Homo sapiens
Database: ChEA3, Enrichr query co-occurrence library
Content: the 300 genes that most often appear with the factor in gene lists submitted for enrichment analysis

Co-occurring genes (292):
PAX6, LHX2, DLX1, ONECUT2, SLC6A2, DLX6, DMRTA2, DLX2, ZIC1, NR2E1, EMX2, OTX2, SIX3, BARHL2, EN1, FOXG1, DLX5, ZIC4, PITX2, EN2, TBX15, OTX1, GBX2, LPAR1, LHX6,
PAX7, MSX1, LMX1B, GATA3, ALX4, TBR1, CACNA1A, LHX1, UNCX, LHX9, LHX8, FEZF2, SOX1, ISL1, POU3F2, NR2F2, TFAP2A, LHX5, EBF3, TBX3, SALL1, PAX3, EMX1, FOXC1, PAX2,
ESRRG, SOX2, SIM2, EOMES, OLIG2, VAX2, PCDH8, INSM1, TINAGL1, RFX4, POU4F1, TLX3, OSER1, BARX1, LMX1A, NR5A1, HMX1, PAX9, SP8, PAX5, HOXD11, BMP7, PHOX2B, GSX1, SOX9,
FOXF2, LBX1, FOXA1, GATA4, GDNF, BDNF, FOXB1, MSX2, DMRT3, HOXD9, TFAP2C, PAX1, MAFB, GSC, HOXD10, FEZF1, EBF1, ZIC2, TBX1, IRX4, PLPPR3, MECOM, NEUROG2, PRDM16, FOXD3,
ALX1, COL2A1, HOXC13, POU3F3, NR4A2, FOXC2, TBX2, GFRA1, LHFPL3, ONECUT1, POU3F1, POU4F2, AURKB, MNX1, EVX1, SOX11, TWIST1, SIX2, GFI1, BCL11B, FOXQ1, TFAP2B, NRN1, SHOX2, IRX1,
EBF2, GAD1, PRKRA, PROX1, CDX2, SALL3, SATB2, GAD2, CHD6, MEIS2, TBX5, CYP26A1, NPPC, HOXD13, GATA2, UBA2, SIM1, FOXD1, NEUROD1, DBX1, SFRP1, ASCL1, PITX1, HMX3, HAND2,
FOXA2, OLIG3, EGR2, OTP, NFATC1, FOXD2, TBX4, CELF4, TCF7L2, MEIS1, PTP4A3, PXDN, PDHX, DLEC1, CELSR1, HOXC10, GATA6, SOX3, NR5A2, EVX2, SOX6, SIX1, RBFOX1, ANK1, WNT5A,
ZIC5, WT1, ALDH1A2, NEUROG1, EGR3, GSX2, CYP26B1, SP9, PRDM13, HOXA9, NTN1, IRX2, SOX17, ALX3, SHH, HAND1, SIX6, HHAT, BHLHE22, NEUROD2, TLX1, HLX, FGFR2, SOX21, PTF1A,
LEF1, PDGFRA, EYA4, TBXT, CACNA1E, FLI1, HOXC6, ELAVL2, IRX5, HOXB13, HOXB6, NCOA3, DPP6, NXPH1, DLX3, SLIT3, MRTFA, FOXP2, BMP4, NEFL, RUNX1, ADCYAP1, CASZ1, TAC1, HOXA13,
IRX3, VSX2, NR2F1, DMRT1, TRPM2, BARX2, GRID1, OSR2, FGF8, PTPRN2, KIF26B, ATF3, HOXD8, NFIX, HOXB3, NPTX2, SOX5, PRDM1, IGF2BP1, GLI3, HOXC4, MKX, BARHL1, HOXD12, DLGAP2,
OPCML, ROBO3, ISL2, ESR1, BCL11A, NPTX1, OLIG1, FOXF1, SLC32A1, PRRX1, HOXA10, SRCIN1, CDK5R2, HOXD3, LHX3, SYT6, CUX2, IGF2, C1QL1, FLRT2, DMRT2, SFRP2, GDF6, TAL1, CADPS2,
DIO3, WNT10A, GATA5, FBN2, GRIK3, KLF4, HMX2, HOXC8, HOXC11, PRDM6, HOXA7, SLIT2, CBLN1, TBX18, FEV, NFIA, RUNX3
